microRNA set: NKAP
Species: Homo sapiens
Database: miEAA, miRTarBase mature

microRNAs (105):
- hsa-miR-4767
- hsa-miR-1827
- hsa-miR-6788-5p
- hsa-miR-887-5p
- hsa-miR-6511a-5p
- hsa-miR-6780a-5p
- hsa-miR-4731-5p
- hsa-miR-301a-3p
- hsa-miR-186-5p
- hsa-miR-1225-3p
- hsa-miR-4638-5p
- hsa-miR-665
- hsa-miR-3689c
- hsa-miR-655-5p
- hsa-miR-4257
- hsa-miR-6516-5p
- hsa-miR-5089-5p
- hsa-miR-92b-3p
- hsa-miR-3170
- hsa-miR-4772-3p
- hsa-miR-550a-3-5p
- hsa-miR-92a-1-5p
- hsa-miR-6852-5p
- hsa-miR-550a-5p
- hsa-miR-7847-3p
- hsa-miR-6840-3p
- hsa-miR-5186
- hsa-miR-7154-3p
- hsa-miR-5571-3p
- hsa-miR-1273h-5p
- hsa-miR-130b-3p
- hsa-miR-455-3p
- hsa-miR-3176
- hsa-miR-3622a-3p
- hsa-miR-377-5p
- hsa-miR-3689a-3p
- hsa-miR-4537
- hsa-miR-3612
- hsa-miR-101-3p
- hsa-miR-3922-3p
- hsa-miR-619-5p
- hsa-miR-6880-5p
- hsa-miR-6855-5p
- hsa-miR-1306-5p
- hsa-miR-6086
- hsa-miR-4438
- hsa-miR-6506-5p
- hsa-miR-106a-3p
- hsa-miR-193b-5p
- hsa-miR-6807-5p
- hsa-miR-30c-1-3p
- hsa-miR-4430
- hsa-miR-25-3p
- hsa-miR-122-5p
- hsa-miR-766-5p
- hsa-miR-6499-3p
- hsa-miR-363-3p
- hsa-miR-30b-3p
- hsa-miR-661
- hsa-miR-504-3p
- hsa-miR-500a-3p
- hsa-miR-765
- hsa-miR-4425
- hsa-miR-301b-3p
- hsa-miR-7155-5p
- hsa-miR-30c-2-3p
- hsa-miR-4284
- hsa-miR-1304-3p
- hsa-miR-6504-3p
- hsa-miR-3135b
- hsa-miR-3652
- hsa-miR-650
- hsa-miR-582-5p
- hsa-miR-32-5p
- hsa-miR-6779-5p
- hsa-miR-454-3p
- hsa-miR-4695-5p
- hsa-miR-367-3p
- hsa-miR-3689b-3p
- hsa-miR-1233-3p
- hsa-miR-6765-3p
- hsa-miR-498-5p
- hsa-miR-1910-3p
- hsa-miR-6851-5p
- hsa-miR-5589-5p
- hsa-miR-3622b-3p
- hsa-miR-513b-3p
- hsa-miR-7851-3p
- hsa-miR-3116
- hsa-miR-6134
- hsa-miR-1228-3p
- hsa-miR-3689d
- hsa-miR-6894-5p
- hsa-miR-1271-3p
- hsa-miR-4295
- hsa-miR-92a-3p
- hsa-miR-2467-3p
- hsa-miR-130a-3p
- hsa-miR-3666
- hsa-miR-7151-3p
- hsa-miR-6741-3p
- hsa-miR-6890-3p
- hsa-miR-124-3p
- hsa-miR-767-5p
- hsa-miR-1307-3p
